Organism: Rattus norvegicus
Source: Gene Ontology annotations
Aspect: biological process
Evidence codes: IBA biological aspect of ancestor; IC inferred by curator; IGI genetic interaction; IMP mutant phenotype; ISO sequence orthology

Genes annotated directly (8):
- Abcb1a (ATP binding cassette subfamily B member 1A): acts upstream of or within, ISO | involved in, IMP PMID:25053619; ISO
- Abcb1b (ATP-binding cassette, sub-family B member 1B): acts upstream of or within, ISO
- Abcc1 (ATP binding cassette subfamily C member 1): involved in, ISO
- Abcc2 (ATP binding cassette subfamily C member 2): involved in, IMP (occurs in blood brain barrier; has input phenytoin; occurs in frontal cortex) PMID:12663688; IGI with UniProtKB:P43245 (occurs in blood brain barrier; occurs in amygdala; has input phenobarbital; occurs in blood brain barrier; occurs in hippocampal formation) PMID:17437408
- Abcg2 (ATP binding cassette subfamily G member 2): acts upstream of or within, ISO | involved in, IC (has input mitoxantrone) PMID:15773906; IBA; ISO
- Abcg3l2 (ATP-binding cassette, subfamily G (WHITE), member 3-like 2): involved in, IBA
- Abcg3l4 (ATP-binding cassette, subfamily G (WHITE), member 3-like 4): involved in, IBA
- Gbp6 (guanylate binding protein family member 6): involved in, IBA

GO term: xenobiotic transport across blood-brain barrier
The directed movement of a xenobiotic through the blood-brain barrier.
Identifier: GO:1990962
Parent terms: is a xenobiotic transport; is a transport across blood-brain barrier
